Relations of Homo sapiens WDR81 in MSigDB transcription factor motif sets, through Pathway Commons

WDR81 has its expression controlled by ATF2; CBFA2T2; CBFA2T3; CEBPA; CEBPB; E4F1; EGR1; EGR2; EGR3; ESRRA; ETS1; ETS2; GFI1; GTF2A1; GTF2A2; HNF4A; JUN; LEF1; MAF; MAFG; MAZ; MEIS1; MYB; MYOD1; NF1.
WDR81 has its expression controlled by NFE2; NFE2L1; NFE2L2; NFIL3; NR1H4; NR2F2; NR3C1; PAX2; PAX3; PAX4; PITX2; PPARA; REPIN1; RFX1; RUNX1; RXRA; SMAD1; SMAD4; SP1; SRF; STAT3; STAT5B; TAL1; TCF12; TCF3.
WDR81 has its expression controlled by TFAP4; TFCP2; ZIC1.